# adrenomedullin receptor activity

Organism: Gallus gallus
Source: Gene Ontology annotations
Aspect: molecular function
Evidence codes: IEA electronic annotation

Combining with adrenomedullin to initiate a change in cell activity.

Genes annotated directly (1):
- RAMP3 (receptor activity modifying protein 3): enables, IEA

Identifier: GO:0001605
Parent terms: is a calcitonin family receptor activity
